Organism: Homo sapiens
Source: SynGO expert annotations, shown on human orthologs

Genes annotated directly (50):
- TNIK (TRAF2 and NCK interacting kinase): (Intact tissue, Cultured neurons, Antibody, Electron Microscopy, Confocal, Biochemical fractionation) PMID 20838393
- GRIP2 (glutamate receptor interacting protein 2): (Intact tissue, Antibody, Electron Microscopy, Western blot, Biochemical fractionation) PMID 9768844
- DLG1 (discs large MAGUK scaffold protein 1): (Intact tissue, Antibody, Electron Microscopy) PMID 11029631
- PTK2B (protein tyrosine kinase 2 beta): (Intact tissue, Antibody, Electron Microscopy, Confocal) PMID 28555636; (Cultured neurons, Non-neuronal tissue, Over-expression, Antibody, Confocal, IP + WB/MSMS) PMID 20071509
- SNX1 (sorting nexin 1): (Intact tissue, Antibody, Electron Microscopy, Western blot, Biochemical fractionation) PMID 24261326
- GRID2IP (Grid2 interacting protein): (Intact tissue, Antibody, Electron Microscopy) PMID 11826110
- DLG3 (discs large MAGUK scaffold protein 3): (Intact tissue, Antibody, Electron Microscopy) PMID 20357126
- NR3C2 (nuclear receptor subfamily 3 group C member 2): (Intact tissue, Antibody, Electron Microscopy) PMID 21179518
- EXOC4 (exocyst complex component 4): (Intact tissue, Antibody, Electron Microscopy) PMID 12738960
- GAPDH (glyceraldehyde-3-phosphate dehydrogenase): (Intact tissue, Antibody, Electron Microscopy) PMID 9371836
- DLGAP1 (DLG associated protein 1): (Cultured neurons, Antibody, Electron Microscopy) PMID 25775468
- TANC1 (tetratricopeptide repeat, ankyrin repeat and coiled-coil containing 1): (Intact tissue, Non-neuronal tissue, Over-expression, Antibody, Biochemical fractionation, IP + WB/MSMS, Y2H) PMID 21068316
- DNM2 (dynamin 2): (Intact tissue, Cultured neurons, Non-neuronal tissue, Over-expression, Antibody, Wide-field fluorescence, Western blot, Biochemical fractionation, IP + WB/MSMS, Y2H) PMID 11583995
- IQSEC2 (IQ motif and Sec7 domain ArfGEF 2): (Intact tissue, Non-neuronal tissue, Antibody, Electron Microscopy, Confocal, Western blot, Biochemical fractionation, IP + WB/MSMS) PMID 18164504
- LIN7B (lin-7 cell polarity scaffold B): (Cultured neurons, Antibody, Confocal) PMID 24753440
- SH3GL3 (SH3 domain containing GRB2 like 3, endophilin A3): (Intact tissue, Cultured neurons, Over-expression, Antibody, Electron Microscopy, Confocal) PMID 17088211
- ABR (ABR activator of RhoGEF and GTPase): (Intact tissue, Antibody, Electron Microscopy, Confocal, Biochemical fractionation, IP + WB/MSMS) PMID 20962234
- CTNND1 (catenin delta 1): (Intact tissue, Cultured neurons, Antibody, Electron Microscopy, Confocal) PMID 12727444
- SYNGAP1 (synaptic Ras GTPase activating protein 1): (Cultured neurons, Antibody, Confocal) PMID 21736925
- CABP1 (calcium binding protein 1): (Intact tissue, Antibody, Electron Microscopy) PMID 11906216
- SH3GL1 (SH3 domain containing GRB2 like 1, endophilin A2): (Intact tissue, Antibody, Electron Microscopy) PMID 17088211
- NOS1 (nitric oxide synthase 1): (Intact tissue, Antibody, Electron Microscopy, Confocal) PMID 12388603
- BCR (BCR activator of RhoGEF and GTPase): (Intact tissue, Antibody, Electron Microscopy, Western blot, Biochemical fractionation, IP + WB/MSMS) PMID 20962234
- CRIPT (CXXC repeat containing interactor of PDZ3 domain): (Intact tissue, Antibody, Electron Microscopy) PMID 11160391
- AKAP5 (A-kinase anchoring protein 5): (Intact tissue, Cultured neurons, Over-expression, Antibody, Confocal, Western blot, Biochemical fractionation, IP + WB/MSMS) PMID 10939335; (Cultured neurons, Over-expression, Antibody, Microscopy, Western blot, Biochemical fractionation, IP + WB/MSMS) PMID 10939335
- DICER1 (dicer 1, ribonuclease III): (Intact tissue, Antibody, Electron Microscopy) PMID 16092937
- MMP9 (matrix metallopeptidase 9): (Intact tissue, Antibody, Electron Microscopy) PMID 18332222
- BAIAP2 (BAR/IMD domain containing adaptor protein 2): (Intact tissue, Cultured neurons, Antibody, Electron Microscopy, Confocal, Western blot, Biochemical fractionation, IP + WB/MSMS) PMID 15673667
- TANC2 (tetratricopeptide repeat, ankyrin repeat and coiled-coil containing 2): (Intact tissue, Non-neuronal tissue, Over-expression, Antibody, Biochemical fractionation, IP + WB/MSMS, Y2H) PMID 21068316
- PSD (pleckstrin and Sec7 domain containing): (Intact tissue, Antibody, Electron Microscopy, Western blot, Biochemical fractionation) PMID 24261326
- WWC1 (WW and C2 domain containing 1): (Cultured neurons, Intact tissue, Antibody, Microscopy, Western blot, Biochemical fractionation) PMID 18672031
- SIPA1L2 (signal induced proliferation associated 1 like 2): (Intact tissue, Cultured neurons, Antibody, Over-expression, Biochemical fractionation, IP + WB/MSMS, Confocal) PMID 17961154
- CFL1 (cofilin 1): (Intact tissue, Antibody, Confocal, Electron Microscopy) PMID 16388910
- CASK (calcium/calmodulin dependent serine protein kinase): (Cultured neurons, Antibody, Confocal) PMID 24753440
- ACTN2 (actinin alpha 2): (Intact tissue, Antibody, Electron Microscopy, Western blot, Biochemical fractionation) PMID 9454847
- FABP5 (fatty acid binding protein 5): (Intact tissue, Genetic transformation, Antibody, Electron Microscopy) PMID 29531087
- ANKS1B (ankyrin repeat and sterile alpha motif domain containing 1B): (Intact tissue, Antibody, Electron Microscopy) PMID 20575057
- CDKL5 (cyclin dependent kinase like 5): (Intact tissue, Cultured neurons, Cell-free system, Antibody, Confocal, Biochemical fractionation, IP + WB/MSMS, Protein-protein interaction) PMID 23671101
- CTNNB1 (catenin beta 1): (Intact tissue, Antibody, Electron Microscopy) PMID 8909549
- IQSEC1 (IQ motif and Sec7 domain ArfGEF 1): (Intact tissue, Antibody, Electron Microscopy, Confocal) PMID 22886754
- CTNNA2 (catenin alpha 2): (Intact tissue, Antibody, Electron Microscopy) PMID 8909549
- NR3C1 (nuclear receptor subfamily 3 group C member 1): (Intact tissue, Antibody, Electron Microscopy) PMID 21179518
- USP6 (ubiquitin specific peptidase 6): (Intact tissue, Genetic transformation, Western blot, Biochemical fractionation, IP + WB/MSMS) PMID 31841517
- PRR7 (proline rich 7, synaptic): (Intact tissue, Cultured neurons, Non-neuronal tissue, Over-expression, Antibody, Confocal, Western blot, Biochemical fractionation, IP + WB/MSMS) PMID 15629447
- DLGAP2 (DLG associated protein 2): (Intact tissue, Antibody, Western blot, Biochemical fractionation) PMID 19640847
- SHANK3 (SH3 and multiple ankyrin repeat domains 3): (Intact tissue, Antibody, Electron Microscopy, Western blot, Biochemical fractionation) PMID 15894489
- FAM81A (family with sequence similarity 81 member A): (Intact tissue, Antibody, Electron Microscopy, Biochemical fractionation) PMID 30735723
- ARHGEF2 (Rho/Rac guanine nucleotide exchange factor 2): (Intact tissue, Cultured neurons, Over-expression, Antibody, Confocal, Western blot, Biochemical fractionation) PMID 19208802
- FYN (FYN proto-oncogene, Src family tyrosine kinase): (Intact tissue, Antibody, Western blot, Biochemical fractionation) PMID 27457929
- INA (internexin neuronal intermediate filament protein alpha): (Intact tissue, Antibody, Electron Microscopy, Western blot, Biochemical fractionation) PMID 9310396

Synaptic term: postsynaptic density, intracellular component
Identifier: GO:0099092
Parent terms: under postsynaptic density
